# developmental and epileptic encephalopathy 54

Organism: Rattus norvegicus
Source: Rat Genome Database disease ontology annotations
Evidence codes: ISO sequence orthology; ISS sequence or structural similarity

A developmental and epileptic encephalopathy characterized by delayed psychomotor development, early-onset refractory seizures, and severe intellectual disability that has material basis in heterozygous mutation in the HNRNPU gene on chromosome 1q44.

Genes annotated directly (3):
- Hnrnpu (heterogeneous nuclear ribonucleoprotein U): ISO from OMIM; ISO from ClinVar PMID:16199547; ISS from MouseDO
- Nipbl (NIPBL, cohesin loading factor): ISO from ClinVar PMID:25741868
- Smap1 (small ArfGAP 1): ISO from ClinVar PMID:25741868

Identifier: DOID:0080418
Synonyms: DEE54; early infantile epileptic encephalopathy 54; EIEE54
Parent terms: is a early infantile epileptic encephalopathy; is a autosomal dominant disease; is a developmental and epileptic encephalopathy
